siah-1
Caenorhabditis elegans, WormEnrichr library PPI Hubs BioGRID 2018

Set type: interaction partners of the named gene

Genes (12):
- bet-1 (Bromodomain-containing protein bet-1)
- bir-1 (Chromosomal passenger complex protein bir-1)
- ebp-2 (Calponin homology domain-containing protein)
- gldr-2 (PAP-associated domain-containing protein)
- klp-7 (Kinesin-like protein)
- let-413 (PDZ domain-containing protein;Protein Scribble homolog let-413)
- mrpl-18 (Large ribosomal subunit protein uL18m)
- nhr-19 (Nuclear hormone receptor family member nhr-19)
- pid-2 (Protein pid-2)
- rpy-1 (43 kDa receptor-associated protein of the synapse homolog)
- tir-1 (ADP-ribosyl cyclase/cyclic ADP-ribose hydrolase;NAD(+) hydrolase tir-1;Sterile alpha and TIR motif-containing protein 1)
- ZK849.1 (PDZ domain-containing protein)
